Organism: Xenopus tropicalis
Source: Gene Ontology annotations
Aspect: molecular function
Evidence codes: IEA electronic annotation

Genes annotated directly (1):
- rrm1: enables, IEA

Further genes annotated to more specific terms (3):
rrm2, rrm2.2, rrm2b

GO term: ribonucleoside-diphosphate reductase activity
Catalysis of the formation of 2'-deoxyribonucleoside diphosphate from ribonucleoside diphosphate, using either thioredoxin disulfide or glutaredoxin disulfide as an acceptor.
Identifier: GO:0061731
Synonyms: ribonucleoside 5'-diphosphate reductase activity; ribonucleotide diphosphate reductase activity
Parent terms: is a oxidoreductase activity, acting on CH or CH2 groups, disulfide as acceptor
Child terms with annotated genes: ribonucleoside-diphosphate reductase activity, thioredoxin disulfide as acceptor (4)
